GO term: embryonic hindgut morphogenesis
Species: Rattus norvegicus
Database: Gene Ontology annotations
Description: The process in which the anatomical structures of the hindgut are generated and organized, during the embryonic phase.
Identifier: GO:0048619
Parent terms: is a embryonic morphogenesis; part of hindgut morphogenesis
Aspect: biological process
Evidence codes: IMP mutant phenotype; ISO sequence orthology

Genes annotated directly (5):
- Hoxd13 (homeo box D13): involved in, IMP PMID:17161201
- Tcf7 (transcription factor 7): acts upstream of or within, ISO
- Tcf7l2 (transcription factor 7 like 2): acts upstream of or within, ISO
- Hoxa13 (homeo box A13): involved in, IMP PMID:17161201
- Dact1 (dishevelled-binding antagonist of beta-catenin 1): involved in, ISO
